GO term: regulation of DNA recombination
Species: Candida dubliniensis CD36
Database: Gene Ontology annotations
Description: Any process that modulates the frequency, rate or extent of DNA recombination, a DNA metabolic process in which a new genotype is formed by reassortment of genes resulting in gene combinations different from those that were present in the parents.
Identifier: GO:0000018
Parent terms: is a regulation of DNA metabolic process
Regulates: regulates DNA recombination
Child terms with annotated genes: regulation of reciprocal meiotic recombination (3); positive regulation of DNA recombination (1)
Aspect: biological process
Evidence codes: IEA electronic annotation

Genes annotated directly (1):
- SKP1 (SCF ubiquitin ligase subunit): acts upstream of or within, IEA

Further genes annotated to more specific terms (3):
- CD36_21800 (serine/threonine protein kinase)
- ADA2 (chromatin-binding transcription regulator)
- HOG1 (mitogen-activated protein kinase)
